# REMIMAZOLAM

Organism: Homo sapiens
Source: Harmonizome dataset DGIdb Drug Targets 2026
Set type: drug
Association: protein-drug associations by data aggregation and curation
Measurement: association by data aggregation

Genes (20):
- CES1 (carboxylesterase 1)
- GABRR2 (gamma-aminobutyric acid type A receptor subunit rho2)
- GABRR3 (gamma-aminobutyric acid type A receptor subunit rho3)
- GABRR1 (gamma-aminobutyric acid type A receptor subunit rho1)
- GABRG3 (gamma-aminobutyric acid type A receptor subunit gamma3)
- GABRQ (gamma-aminobutyric acid type A receptor subunit theta)
- GABRE (gamma-aminobutyric acid type A receptor subunit epsilon)
- GABRG1 (gamma-aminobutyric acid type A receptor subunit gamma1)
- GABRD (gamma-aminobutyric acid type A receptor subunit delta)
- GABRB3 (gamma-aminobutyric acid type A receptor subunit beta3)
- GABRB1 (gamma-aminobutyric acid type A receptor subunit beta1)
- GABRG2 (gamma-aminobutyric acid type A receptor subunit gamma2)
- GABRP (gamma-aminobutyric acid type A receptor subunit pi)
- GABRB2 (gamma-aminobutyric acid type A receptor subunit beta2)
- GABRA4 (gamma-aminobutyric acid type A receptor subunit alpha4)
- GABRA6 (gamma-aminobutyric acid type A receptor subunit alpha6)
- GABRA3 (gamma-aminobutyric acid type A receptor subunit alpha3)
- GABRA5 (gamma-aminobutyric acid type A receptor subunit alpha5)
- GABRA2 (gamma-aminobutyric acid type A receptor subunit alpha2)
- GABRA1 (gamma-aminobutyric acid type A receptor subunit alpha1)

Link: https://dgidb.org/results?searchType=drug&searchTerms=REMIMAZOLAM
